Disease: neuroaxonal dystrophy
Species: Mus musculus
Database: Rat Genome Database disease ontology annotations
Description: A nonspecific term referring both to the pathologic finding of swelling of distal portions of axons in the brain and to disorders which feature this finding. Neuroaxonal dystrophy is seen in various genetic diseases, vitamin deficiencies, and aging. Infantile neuroaxonal dystrophy is an autosomal recessive disease characterized by arrested psychomotor development at 6 months to 2 years of age, ataxia, brain stem dysfunction, and quadriparesis. Juvenile and adult forms also occur. Pathologic findings include brain atrophy and widespread accumulation of axonal spheroids throughout the neuroaxis, peripheral nerves, and dental pulp. (From Davis & Robertson, Textbook of Neuropathology, 2nd ed, p927)
Identifier: DOID:2367
Synonyms: adult neuroaxonal dystrophy; juvenile neuroaxonal dystrophy; late infantile neuroaxonal dystrophy; neuroaxonal dystrophies
Parent terms: is a cerebral degeneration
Child terms with annotated genes: cerebral folate receptor alpha deficiency (1); TANGO2-related metabolic encephalopathy and arrythmias (2); neurodegeneration with brain iron accumulation (21); Schindler disease type 1 (1); Karak Syndrome (1)
Evidence codes: IAGP association of genotype and phenotype; IEP expression pattern; IGI genetic interaction; IMP mutant phenotype; ISO sequence orthology

Genes annotated directly (8):
- Borcs7 (BLOC-1 related complex subunit 7): IAGP from MouseDO
- Ireb2 (iron responsive element binding protein 2): IEP PMID:26506412
- Naga (N-acetyl galactosaminidase, alpha): ISO from CTD PMID:2243144; ISO PMID:2243144
- Pank2 (pantothenate kinase 2): ISO from ClinVar PMID:11479594
- Pla2g6 (phospholipase A2, group VI): IAGP PMID:19893029; IAGP PMID:22442204; IMP PMID:18305254; 2 more
- Tecpr2 (tectonin beta-propeller repeat containing 2): ISO from CTD PMID:26555167
- Uchl1 (ubiquitin carboxy-terminal hydrolase L1): IAGP PMID:11555633
- Uchl3 (ubiquitin carboxyl-terminal esterase L3 (ubiquitin thiolesterase)): IGI PMID:11555633

Further genes annotated to more specific terms (22):
- 1600014C10Rik (RIKEN cDNA 1600014C10 gene)
- Atp13a2 (ATPase type 13A2)
- Bicd2 (BICD cargo adaptor 2)
- Coasy (Coenzyme A synthase)
- Cp (ceruloplasmin)
- Crat (carnitine acetyltransferase)
- Dcaf17 (DDB1 and CUL4 associated factor 17)
- Ddx3x (DEAD box helicase 3, X-linked)
- Dock6 (dedicator of cytokinesis 6)
- Fa2h (fatty acid 2-hydroxylase)
- Folr1 (folate receptor alpha)
- Fth1 (ferritin heavy polypeptide 1)
- Ftl1 (ferritin light polypeptide 1)
- Nox1 (NADPH oxidase 1)
- Reps1 (RalBP1 associated Eps domain containing protein)
- Slc2a1 (solute carrier family 2 (facilitated glucose transporter), member 1)
- Snca (synuclein, alpha)
- Sncb (synuclein, beta)
- Sncg (synuclein, gamma)
- Stub1 (STIP1 homology and U-Box containing protein 1)
- Tango2 (transport and golgi organization 2)
- Wdr45 (WD repeat domain 45)
